Disease: sympathetic ophthalmia
Species: Homo sapiens
Database: Rat Genome Database disease ontology annotations
Description: A panuveitis that is characterized by bilateral diffuse intraocular inflammation following penetrating trauma to an eye, has symptom blurry vision, watering, pain, and photophobia.
Identifier: DOID:12029
Synonyms: sympathetic ophthalmias; sympathetic uveitides; sympathetic uveitis
Parent terms: is a autoimmune disease of eyes, ear, nose and throat; is a panuveitis
Evidence codes: IAGP association of genotype and phenotype

Genes annotated directly (1):
- HLA-DRB1 (major histocompatibility complex, class II, DR beta 1): susceptibility, IAGP PMID:11222331; IAGP PMID:9062965
